3-methylglutaconic aciduria type 5
Homo sapiens, Rat Genome Database disease ontology annotations

A 3-methylglutaconic aciduria that has material basis in homozygous mutation in the DNAJC19 gene on chromosome 3q26.33.

Identifier: DOID:0110000
Synonyms: 3-methylglutaconic aciduria type V; DCMA; DCMA syndrome; dilated cardiomyopathy with ataxia; DNAJC19-related condition; DNAJC19-RELATED DISORDERS
Parent terms: is a autosomal recessive disease; is a cerebellar ataxia; is a 3-methylglutaconic aciduria; is a dilated cardiomyopathy
Evidence codes: EXP inferred from experiment; IAGP association of genotype and phenotype

Genes annotated directly (1):
- DNAJC19 (DnaJ heat shock protein family (Hsp40) member C19): EXP from CTD; IAGP from ClinVar; IAGP from OMIM; 5 more
